Transcription factor: ZNF383 (zinc finger protein 383)
Species: Homo sapiens
Database: ChEA3 tissue library, fibroblast
Content: genes co-expressed with the factor in samples of this tissue

Co-expressed genes (300):
ZNF556, RPS6KA5, SPIB, CATSPERG, CA5A, LAIR1, TSLIG3C, C5AR2, ZNF713, RASGRP3, SLC28A2, KIF6, ZNF674, TMEM266, IKZF3, TCF23, MRPS17P1, HAMP, HINFP, SYTL1, ZNF506, FAM221A, SLC35E3, KLRD1, RP11-307A17.2,
FAM227A, DNAL1, TSPAN10, NCMAP, CTD-2521M24.4, SPN, AC111200.2, NUGGC, NCKAP1L, SLC1A6, NKAP, ZNF8, SCAND2P, ZNF665, ZNF382, SLC24A4, PEX26, ZNF793, ANKRD30B, ZNF835, FCAR, TAF8, MPV17L, ADGRD2, ASRGL1,
IGSF6, ZBTB25, EFCAB12, MYLK3, GTF2IRD2, METTL2B, CNKSR3, PCDHA4, DDX25, ZNF891, KIN, CACNG8, PRRG4, C2orf81, ZBTB8B, RP11-169L17.3, BCAS4, DAND5, BORCS8, SLC52A1, PSPN, ADGRF1, ZNF500, SLC25A45, ZNF844,
CFAP92, SLC11A1, ZNF785, ATP1A4, PLPP2, FBXL18, GABPB2, C4orf36, TUBD1, DRC8, DACT3, PLIN5, NPHP1, ZNF273, CHAF1B, MEIOC, ATG16L2, SLC15A1, SLC27A5, NMNAT1, ZNF169, MORN3, ANKRD62, NOS1, LINC02210,
CIITA, SLFN12L, C5AR1, TRIM73, LAT, SLC29A4, ACOT11, ELAPOR1, NPFFR1, INPP5B, TMEM213, PDE4C, CNR2, KIR3DX1, SULT1C2, NOTCH4, ODAPH, AP006285.1, AP006285.2, RCSD1, ZNF587, NR5A2, DNAAF1, HEMK1, ICA1L,
SLC16A10, SPIRE2, RDH13, TMEM145, DHODH, CLEC7A, SLC26A8, LASP1NB, KIAA0586, XPNPEP3, BNIP3P28, RP13-198D9.4, ZNF445, TLCD3B, KCNB1, CCL22, AGO3, GPR137C, AC110926.4, NIBAN3, MCF2L2, C15orf40, ANKS4B, CRX, TNFRSF9,
PKD1L2, MDM4, SULT2A1, ITK, SCIMP, RP11-570L14.1, ACOXL, TLCD2, GPR82, AL354828.1, CCDC24, RP11-44D5.1, CCL16, PIGR, GNRHR2, RP11-229P13.2, CD84, CHST12, ZSCAN5A, RP11-551L14.4, MEFV, CTC-281F24.3, PCDHGB8P, DMAC2L, STMND1,
ABHD1, ZNF726, PGM5P2, PTGES3L, PLEKHM1P1, EMC3-AS1, OR7D2, EFCAB11, ZNG1C, MGAT4C, AC156455.2, DDX19A, FRRS1L, RP11-111M22.2, PTCHD1, RNFT2, CAPS, A1BG, ZBTB8A, TMEM120B, CFAP97D1, ZFR2, TOGARAM2, VAV1, PLA2G4D,
TRPM8, ALDH8A1, REXO1L1P, AP005901.1, PDE6A, FKRP, VTI1A, CCDC122, LRCH3, AL353898.1, LRRC57, SLC37A2, HELB, FCRL2, ACSL6, AP1M1, RP4-701O16.5, HTN1, MYH7B, FGD2, LY9, CCDC125, EYS, CHST6, CTCFL,
E2F3P2, TVP23C, ZNF766, AC016712.1, PAAF1, UNC13C, FFAR2, SH2D3A, SYAP1, STAG3L5P, KCNA7, ASB18, C3orf70, SCLY, CTD-2369P2.10, TMEM192, POLR2J3, GSTO2, FER1L5, CCDC27, HLA-DQA1, CCL28, KIAA2012, CEACAM22P, NPAP1P3,
ZNF3, PRAM1, ZNF562, ZNF557, RP11-231P20.6, TMPRSS4, TERB1, AL354828.2, ISLR2, SIAE, CFAP221, CYP3A43, ANKS1B, SRGAP1, SAG, MTO1, STAP2, SLC36A2, MYCBPAP, GPR157, GP2, C20orf144, BRI3BP, GREB1, ZNF200,
RNF125, ZNF321P, CCDC200, MARCKSL1P2, RP11-586D19.1, RP5-1000K24.2, RP11-153M7.3, YWHAQP5, SEC14L6, ASPA, ZNF7, ODAD1, MAB21L3, RP11-10O17.1, AC098614.2, INO80C, ZKSCAN3, LRG1, SIGLEC10, EXOSC6, ZNF519, CMB9-22P13.1, ZNF90P3, CCDC30, AC012454.4
